# schistocytosis

Organism: Mus musculus
Source: Mouse Genome Informatics, Mammalian Phenotype annotations of single-gene genotypes

the appearance of poikilocytes in the blood that owe their abnormal shape to fragmentation occurring as the cells flow through damaged small vessels

Genes whose perturbation gives this phenotype (12):
- Ank1 (ankyrin 1, erythroid): Ank1<nb>/Ank1<nb> PMID:6763106
- Cd59b (CD59b antigen): Cd59b<tm1Jha>/Cd59b<tm1Jha> PMID:12594949
- Hba (hemoglobin alpha chain complex): Hba<tm1Ney>/Hba<tm1Ney> PMID:12920035
- Hbb-b1 (hemoglobin, beta adult major chain): Hbb-b1<MommeD7>/Hbb-b1<+> PMID:23040355; Hbb-b1<Rbc13>/Hbb-b1<+> PMID:23040355
- Nckap1l (NCK associated protein 1 like): Nckap1l<m1Iri>/Nckap1l<m1Iri> PMID:19015308
- Nfe2l2 (nuclear factor, erythroid derived 2, like 2): Nfe2l2<tm1Ywk>/Nfe2l2<tm1Ywk> PMID:15210949
- Pdgfrb (platelet derived growth factor receptor, beta polypeptide): Pdgfrb<tm1Sor>/Pdgfrb<tm1Sor> PMID:7958864; Pdgfrb<tm2Sor>/Pdgfrb<tm2Sor> PMID:7958864
- Prdx2 (peroxiredoxin 2): Prdx2<tm1Yu>/Prdx2<tm1Yu> PMID:12586629
- Prkab1 (protein kinase, AMP-activated, beta 1 non-catalytic subunit): Prkab1<tm1b(KOMP)Wtsi>/Prkab1<tm1b(KOMP)Wtsi> PMID:27666489
- Slc20a1 (solute carrier family 20, member 1): Slc20a1<tm1Lbek>/Slc20a1<tm1Lbek> PMID:20161774
- Spta1 (spectrin alpha, erythrocytic 1): Spta1<sph-2Bc>/Spta1<sph-2Bc> PMID:6841965; Spta1<sph-ha>/Spta1<sph-ha> PMID:6763106; Spta1<sph>/Spta1<sph> PMID:6763106
- Sptb (spectrin beta, erythrocytic): Sptb<ja>/Sptb<ja> PMID:6763106

Identifier: MP:0000314
Synonyms: fragmented erythrocytes; schizocytosis
Parent terms: is a poikilocytosis
